limbgirdle
Homo sapiens, Harmonizome dataset GeneRIF Biological Term Annotations

Set type: biological term
Association: gene-biological term associations from literature-supported statements describing functions of genes
Measurement: association by literature curation

Genes (38):
ANO5, CAPN3, CAV3, CFLAR, CMYA5, COL6A1, COL6A2, COL6A3, CRPPA, DNAJB6, DOK7, DPAGT1, DYSF, EMD, FKRP, FLNC, GFPT1, GMPPB, GNE, HNRNPDL, KTN1, LAMA2, LMNA, MUSK, MYOT,
MYOZ1, OBSL1, PDCD5, POMGNT1, POMT2, SGCA, SGCB, SGCD, SGCG, SPATA18, TNPO3, TRIM32, TTN
